decreased glycogen level
Mus musculus (genes given as human orthologs), Harmonizome dataset MPO Gene-Phenotype Associations

less than the normal concentration of a readily converted carbohydrate reserve, found in most tissues of the body, especially liver and muscle (Mammalian Phenotype Ontology, MP_0005439)

Link: http://www.informatics.jax.org/searches/Phat.cgi?id=MP:0005439
Set type: phenotype
Association: gene-phenotype associations from phenotyping studies of knockout mice
Measurement: association by various assays depending on phenotype

Genes (51):
PIK3CB PDK4 PRKAG3 IRS2 KLF15 NCOR1 SLC2A4 ZBTB20 ADRA1B FSTL3 PEX11B FABP3 CAV1 ACTA1 LIPE PPP1R3A PRKAB2 PRKAA2 GYS2 PCK1 EPM2AIP1 BCS1L ACACB HIF1A SAMD4A
RPS6KA3 ACADVL CEBPA IL6ST PPP1R3C OSMR ADCYAP1 MARK3 INSR FOXO1 GBE1 GCKR GCK PPARA CRTC2 CD36 GYS1 WHRN OPA3 PLAU ABCB11 TWIST2 SC5D MIR122 DGAT2
PCCA
